ZBTB16
Homo sapiens, Harmonizome dataset Pathway Commons Protein-Protein Interactions

zinc finger and BTB domain containing 16. This gene is a member of the Krueppel C2H2-type zinc-finger protein family and encodes a zinc finger transcription factor that contains nine Kruppel-type zinc finger domains at the carboxyl terminus. This protein is located in the nucleus, is involved in cell cycle progression, and interacts with a histone deacetylase. Specific instances of aberrant gene rearrangement at this locus have been associated with acute promyelocytic leukemia (APL). Alternate transcriptional splice variants have been characterized. [provided by RefSeq, Jul 2008] (NCBI Entrez Gene Database, 7704)

Link: http://www.ncbi.nlm.nih.gov/gene/7704
Set type: interacting protein
Association: protein-protein associations from low-throughput or high-throughput protein-protein interaction data
Measurement: association by data aggregation

Genes (118):
- ACP5 (acid phosphatase 5, tartrate resistant)
- ADAMTS4 (ADAM metallopeptidase with thrombospondin type 1 motif 4)
- AGTR1 (angiotensin II receptor type 1)
- AGTR2 (angiotensin II receptor type 2)
- ANAPC5 (anaphase promoting complex subunit 5)
- ANXA7 (annexin A7)
- AR (androgen receptor)
- ATP6AP2 (ATPase H+ transporting accessory protein 2)
- ATP7B (ATPase copper transporting beta)
- BCL6 (BCL6 transcription repressor)
- BMI1 (BMI1 proto-oncogene, polycomb ring finger)
- CASP3 (caspase 3)
- CBX5 (chromobox 5)
- CCDC85B (coiled-coil domain containing 85B)
- CD81 (CD81 molecule)
- CDK1 (cyclin dependent kinase 1)
- CDK2 (cyclin dependent kinase 2)
- CDK4 (cyclin dependent kinase 4)
- CDKN1A (cyclin dependent kinase inhibitor 1A)
- CEBPA (CCAAT enhancer binding protein alpha)
- CEP70 (centrosomal protein 70)
- CEP72 (centrosomal protein 72)
- CFH (complement factor H)
- CIDEA (cell death inducing DFFA like effector a)
- COQ6 (coenzyme Q6, monooxygenase)
- DLST (dihydrolipoamide S-succinyltransferase)
- DNAAF5 (dynein axonemal assembly factor 5)
- DNM2 (dynamin 2)
- DPM1 (dolichyl-phosphate mannosyltransferase subunit 1, catalytic)
- EEF1A1 (eukaryotic translation elongation factor 1 alpha 1)
- EIF2S2 (eukaryotic translation initiation factor 2 subunit beta)
- ENOX1 (ecto-NOX disulfide-thiol exchanger 1)
- EP300 (EP300 lysine acetyltransferase)
- EPN1 (epsin 1)
- ESR1 (estrogen receptor 1)
- FCHO1 (FCH and mu domain containing endocytic adaptor 1)
- FHL2 (four and a half LIM domains 2)
- FSHR (follicle stimulating hormone receptor)
- GATA1 (GATA binding protein 1)
- GATA2 (GATA binding protein 2)
- GCSH (glycine cleavage system protein H)
- GNE (glucosamine (UDP-N-acetyl)-2-epimerase/N-acetylmannosamine kinase)
- GRB7 (growth factor receptor bound protein 7)
- GSTM4 (glutathione S-transferase mu 4)
- HBEGF (heparin binding EGF like growth factor)
- HDAC1 (histone deacetylase 1)
- HDAC2 (histone deacetylase 2)
- HDAC3 (histone deacetylase 3)
- HDAC4 (histone deacetylase 4)
- HDAC5 (histone deacetylase 5)
- HDAC6 (histone deacetylase 6)
- HDAC7 (histone deacetylase 7)
- HDAC9 (histone deacetylase 9)
- HDX (highly divergent homeobox)
- HOXA1 (homeobox A1)
- HTT (huntingtin)
- ICAM3 (intercellular adhesion molecule 3)
- IL6 (interleukin 6)
- KIAA1549 (KIAA1549)
- KRTAP4-12 (keratin associated protein 4-12)
- LAMTOR5 (late endosomal/lysosomal adaptor, MAPK and MTOR activator 5)
- LDOC1 (LDOC1 regulator of NFKB signaling)
- LMTK3 (lemur tail kinase 3)
- LSM2 (LSM2 homolog, U6 small nuclear RNA and mRNA degradation associated)
- LYAR (Ly1 antibody reactive)
- MAGEA11 (MAGE family member A11)
- MAP3K3 (mitogen-activated protein kinase kinase kinase 3)
- MBD3 (methyl-CpG binding domain protein 3)
- MCUB (mitochondrial calcium uniporter dominant negative subunit beta)
- MTA2 (metastasis associated 1 family member 2)
- MTDH (metadherin)
- NCOR1 (nuclear receptor corepressor 1)
- NCOR2 (nuclear receptor corepressor 2)
- NR3C1 (nuclear receptor subfamily 3 group C member 1)
- PAFAH1B3 (platelet activating factor acetylhydrolase 1b catalytic subunit 3)
- PARP1 (poly(ADP-ribose) polymerase 1)
- PGAM5 (PGAM family member 5, mitochondrial serine/threonine protein phosphatase)
- PLSCR1 (phospholipid scramblase 1)
- PMAIP1 (phorbol-12-myristate-13-acetate-induced protein 1)
- PML (PML nuclear body scaffold)
- PNRC2 (proline rich nuclear receptor coactivator 2)
- PSMD11 (proteasome 26S subunit, non-ATPase 11)
- PSMD2 (proteasome 26S subunit ubiquitin receptor, non-ATPase 2)
- QTRT1 (queuine tRNA-ribosyltransferase catalytic subunit 1)
- RAB27A (RAB27A, member RAS oncogene family)
- RARA (retinoic acid receptor alpha)
- RB1 (RB transcriptional corepressor 1)
- RFLNB (refilin B)
- RUNX1T1 (RUNX1 partner transcriptional co-repressor 1)
- RXRA (retinoid X receptor alpha)
- SIN3A (SIN3 transcription regulator family member A)
- SIN3B (SIN3 transcription regulator family member B)
- SMAD3 (SMAD family member 3)
- SMN2 (survival of motor neuron 2, centromeric)
- SP1 (Sp1 transcription factor)
- SPOP (speckle type BTB/POZ protein)
- SPRY2 (sprouty RTK signaling antagonist 2)
- SUMO1 (small ubiquitin like modifier 1)
- TAB2 (TGF-beta activated kinase 1 (MAP3K7) binding protein 2)
- TERF1 (telomeric repeat binding factor 1)
- THNSL2 (threonine synthase like 2)
- TIMP1 (TIMP metallopeptidase inhibitor 1)
- TK1 (thymidine kinase 1)
- TNK2 (tyrosine kinase non receptor 2)
- TOLLIP (toll interacting protein)
- TP53 (tumor protein p53)
- TRAF2 (TNF receptor associated factor 2)
- TRIM27 (tripartite motif containing 27)
- TXNIP (thioredoxin interacting protein)
- UBC (ubiquitin C)
- UBE2I (ubiquitin conjugating enzyme E2 I)
- VDR (vitamin D receptor)
- VTA1 (vesicle trafficking 1)
- WDR33 (WD repeat domain 33)
- YJU2B (YJU2 splicing factor homolog B)
- ZBTB32 (zinc finger and BTB domain containing 32)
- ZNF24 (zinc finger protein 24)
- ZNF281 (zinc finger protein 281)
